microRNA set: GnRH secretion
Species: Mus musculus
Database: miEAA, KEGG mature

microRNAs (119):
- mmu-let-7b-5p
- mmu-miR-101a-3p
- mmu-miR-103-3p
- mmu-miR-1192
- mmu-miR-124-3p
- mmu-miR-126a-3p
- mmu-miR-126a-5p
- mmu-miR-129-5p
- mmu-miR-136-5p
- mmu-miR-143-3p
- mmu-miR-145a-5p
- mmu-miR-149-5p
- mmu-miR-150-5p
- mmu-miR-153-3p
- mmu-miR-155-5p
- mmu-miR-15a-5p
- mmu-miR-17-5p
- mmu-miR-181a-5p
- mmu-miR-181b-5p
- mmu-miR-181c-5p
- mmu-miR-181d-5p
- mmu-miR-182-5p
- mmu-miR-185-5p
- mmu-miR-1896
- mmu-miR-1897-5p
- mmu-miR-1898
- mmu-miR-190a-5p
- mmu-miR-1927
- mmu-miR-199a-3p
- mmu-miR-199a-5p
- mmu-miR-19b-3p
- mmu-miR-1b-5p
- mmu-miR-203-3p
- mmu-miR-208a-5p
- mmu-miR-214-3p
- mmu-miR-216a-5p
- mmu-miR-223-3p
- mmu-miR-24-3p
- mmu-miR-26a-5p
- mmu-miR-27a-3p
- mmu-miR-297a-5p
- mmu-miR-297b-3p
- mmu-miR-297b-5p
- mmu-miR-297c-5p
- mmu-miR-29b-1-5p
- mmu-miR-29b-3p
- mmu-miR-29c-3p
- mmu-miR-301b-3p
- mmu-miR-3064-5p
- mmu-miR-3065-5p
- mmu-miR-3071-5p
- mmu-miR-3085-3p
- mmu-miR-3086-3p
- mmu-miR-3095-5p
- mmu-miR-30e-5p
- mmu-miR-3110-5p
- mmu-miR-324-3p
- mmu-miR-329-3p
- mmu-miR-340-5p
- mmu-miR-342-5p
- mmu-miR-343
- mmu-miR-344f-3p
- mmu-miR-3473a
- mmu-miR-3473c
- mmu-miR-362-3p
- mmu-miR-362-5p
- mmu-miR-377-3p
- mmu-miR-378a-3p
- mmu-miR-381-3p
- mmu-miR-425-5p
- mmu-miR-451a
- mmu-miR-466a-3p
- mmu-miR-466b-3p
- mmu-miR-466c-3p
- mmu-miR-466d-3p
- mmu-miR-466d-5p
- mmu-miR-466e-3p
- mmu-miR-466f-3p
- mmu-miR-466i-3p
- mmu-miR-466i-5p
- mmu-miR-466k
- mmu-miR-466l-3p
- mmu-miR-466l-5p
- mmu-miR-466m-3p
- mmu-miR-466n-3p
- mmu-miR-466o-3p
- mmu-miR-466p-3p
- mmu-miR-466q
- mmu-miR-467f
- mmu-miR-467g
- mmu-miR-495-3p
- mmu-miR-503-5p
- mmu-miR-5101
- mmu-miR-5119
- mmu-miR-5124a
- mmu-miR-5125
- mmu-miR-5127
- mmu-miR-539-3p
- mmu-miR-541-5p
- mmu-miR-669a-3-3p
- mmu-miR-669a-3p
- mmu-miR-669b-5p
- mmu-miR-669f-3p
- mmu-miR-669m-3p
- mmu-miR-669o-3p
- mmu-miR-692
- mmu-miR-694
- mmu-miR-698-3p
- mmu-miR-709
- mmu-miR-741-3p
- mmu-miR-758-3p
- mmu-miR-7a-1-3p
- mmu-miR-7a-2-3p
- mmu-miR-7b-5p
- mmu-miR-873a-5p
- mmu-miR-876-5p
- mmu-miR-878-5p
- mmu-miR-882
- mmu-miR-9-5p
